# BMS-275183

Organism: Homo sapiens
Source: DGIdb

Targets (16):
- TUB (TUB bipartite transcription factor): TTD
- TUBA1A (tubulin alpha 1a): modulator; ChEMBL
- TUBA1B (tubulin alpha 1b): modulator; ChEMBL
- TUBA1C (tubulin alpha 1c): modulator; ChEMBL
- TUBA3C (tubulin alpha 3c): modulator; ChEMBL
- TUBA3E (tubulin alpha 3e): modulator; ChEMBL
- TUBA4A (tubulin alpha 4a): modulator; ChEMBL
- TUBB (tubulin beta class I): modulator; ChEMBL
- TUBB1 (tubulin beta 1 class VI): modulator; ChEMBL
- TUBB2A (tubulin beta 2A class IIa): modulator; ChEMBL
- TUBB2B (tubulin beta 2B class IIb): modulator; ChEMBL
- TUBB3 (tubulin beta 3 class III): modulator; ChEMBL
- TUBB4A (tubulin beta 4A class IVa): modulator; ChEMBL
- TUBB4B (tubulin beta 4B class IVb): modulator; ChEMBL
- TUBB6 (tubulin beta 6 class V): modulator; ChEMBL
- TUBB8 (tubulin beta 8 class VIII): modulator; ChEMBL
